Set: PMC8236808-Table 1.docx-0-SOX14 SOX14
Species: Homo sapiens
Database: Enrichr library Rummagene transcription factors
Study: PMC8236808
Set type: gene sets mined from supplementary tables of open-access papers
Resource: https://rummagene.com/

Genes (51):
- SOX2 (SRY-box transcription factor 2)
- SOX21 (SRY-box transcription factor 21)
- SPRY4 (sprouty RTK signaling antagonist 4)
- SRC (SRC proto-oncogene, non-receptor tyrosine kinase)
- SRY (sex determining region Y)
- STAG2 (STAG2 cohesin complex component)
- STK11 (serine/threonine kinase 11)
- STMN1 (stathmin 1)
- STT3A (STT3 oligosaccharyltransferase complex catalytic subunit A)
- SUFU (SUFU negative regulator of hedgehog signaling)
- TAP1 (transporter 1, ATP binding cassette subfamily B member)
- TAP2 (transporter 2, ATP binding cassette subfamily B member)
- TEK (TEK receptor tyrosine kinase)
- TEKT4 (tektin 4)
- TET2 (tet methylcytosine dioxygenase 2)
- TGFBR2 (transforming growth factor beta receptor 2)
- THADA (THADA armadillo repeat containing)
- TMEM127 (transmembrane protein 127)
- TNFAIP3 (TNF alpha induced protein 3)
- TNFRSF11A (TNF receptor superfamily member 11a)
- TNFRSF14 (TNF receptor superfamily member 14)
- TNFRSF19 (TNF receptor superfamily member 19)
- TNFSF11 (TNF superfamily member 11)
- TOP1 (DNA topoisomerase I)
- TOP2A (DNA topoisomerase II alpha)
- TP53 (tumor protein p53)
- TP63 (tumor protein p63)
- TPMT (thiopurine S-methyltransferase)
- TSC1 (TSC complex subunit 1)
- TSC2 (TSC complex subunit 2)
- TSHR (thyroid stimulating hormone receptor)
- TTF1 (transcription termination factor 1)
- TUBB3 (tubulin beta 3 class III)
- TUBB4A (tubulin beta 4A class IVa)
- TUBB4B (tubulin beta 4B class IVb)
- TUBB6 (tubulin beta 6 class V)
- TYMS (thymidylate synthetase)
- U2AF1 (U2 small nuclear RNA auxiliary factor 1)
- UGT1A1 (UDP glucuronosyltransferase family 1 member A1)
- VAMP2 (vesicle associated membrane protein 2)
- VEGFA (vascular endothelial growth factor A)
- VHL (von Hippel-Lindau tumor suppressor)
- WAS (WASP actin nucleation promoting factor)
- WRN (WRN RecQ like helicase)
- WT1 (WT1 transcription factor)
- XPA (XPA, DNA damage recognition and repair factor)
- XPC (XPC complex subunit, DNA damage recognition and repair factor)
- XRCC1 (X-ray repair cross complementing 1)
- YAP1 (Yes1 associated transcriptional regulator)
- ZNF2 (zinc finger protein 2)
- ZNF703 (zinc finger protein 703)
